# trazodone

Organism: Homo sapiens
Source: DSigDB
Evidence: PubChem bioassay activity

Targets (5):
- KAT2A (lysine acetyltransferase 2A): Potency 11.2202 uM
- HTR2C (5-hydroxytryptamine receptor 2C)
- DRD1 (dopamine receptor D1): Potency 11.2202 uM
- HTR2B (5-hydroxytryptamine receptor 2B)
- HTR2A (5-hydroxytryptamine receptor 2A)
